GO term: G1 to G0 transition involved in cell differentiation
Species: Canis lupus familiaris
Database: Gene Ontology annotations
Description: A cell cycle arrest process that results in arrest during G1 phase, whereupon the cell enters G0 phase, in the context of cell differentiation.
Identifier: GO:0070315
Synonyms: G1/G0 transition involved in cell differentiation
Parent terms: is a G1 to G0 transition; part of cell differentiation
Aspect: biological process
Evidence codes: IEA electronic annotation

Genes annotated directly (1):
- ZNF503 (zinc finger protein 503): involved in, IEA
